Organism: Homo sapiens
Source: Enrichr library Rare Diseases AutoRIF Gene Lists
Set type: genes associated with a disease
Resource: https://amp.pharm.mssm.edu/geneshot/

Genes (78):
ABO ACE ACE2 ADA AGA AGT AGTR2 ANG APP AQP2 BAD BAX BCR BLK BMP7 CAST CDH1 CDH2 CFP CHAT CIC CNP CPO CTNNB1 EGF
EGFR EPO ERAS FAT1 FGF12 FOXF1 FRY FUS GDA GRP HIF1A HNF1B HP IL6 KY L1CAM LCN2 LSS MAG MAK MARCO MCC MCU MOS NGB
NR3C2 PGP PIK3R3 PKD2 PKHD1 POLE PTH PTH1R PVR REN RHD RHO RHOA SALL1 SARAF SRD5A2 SRF SRI TANK TBX2 TBX4 TG TGFB1 TNF TRPV4
TSPAN1 UPK3A VIP

Gene set: Posterior urethral valves
